# Other conditions or status of the mother complicating pregnancy, childbirth, or the puerperium

Organism: Homo sapiens
Source: Enrichr library PheWeb 2019
Set type: genes mapped to variants associated with a trait
Resource: http://pheweb.sph.umich.edu/

Genes (24):
- C5orf47 (chromosome 5 open reading frame 47)
- CADPS (calcium dependent secretion activator)
- CNKSR2 (connector enhancer of kinase suppressor of Ras 2)
- CPEB4 (cytoplasmic polyadenylation element binding protein 4)
- CSMD1 (CUB and Sushi multiple domains 1)
- DEFA5 (defensin alpha 5)
- DMRTA2 (DMRT like family A2)
- EPS15 (epidermal growth factor receptor pathway substrate 15)
- GRIA1 (glutamate ionotropic receptor AMPA type subunit 1)
- INTU (inturned planar cell polarity protein)
- ITPR1 (inositol 1,4,5-trisphosphate receptor type 1)
- KRTAP5-6 (keratin associated protein 5-6)
- MCF2L (MCF.2 cell line derived transforming sequence like)
- NCAPD3 (non-SMC condensin II complex subunit D3)
- NFE2L3 (NFE2 like bZIP transcription factor 3)
- NXPH1 (neurexophilin 1)
- OFCC1 (orofacial cleft 1 candidate 1 (pseudogene))
- SLC47A1 (solute carrier family 47 member 1)
- SLC9A8 (solute carrier family 9 member A8)
- SLFN11 (schlafen family member 11)
- STXBP5L (syntaxin binding protein 5L)
- TDRP (testis development related protein)
- TMPRSS2 (transmembrane serine protease 2)
- WWOX (WW domain containing oxidoreductase)
